# Stem cells, Retina

Organism: Homo sapiens
Source: singleCellBase
Tissue: Retina

Markers, PMID 32085662 (8):
- FGF15
- FOS (Fos proto-oncogene, AP-1 transcription factor subunit)
- SFRP2 (secreted frizzled related protein 2)
- CCND1 (cyclin D1)
- NANOG (Nanog homeobox)
- LHX2 (LIM homeobox 2)
- HES1 (hes family bHLH transcription factor 1)
- SOX2 (SRY-box transcription factor 2)

Papers: Using Transcriptomic Analysis to Assess Double-Strand Break Repair Activity: Towards Precise in Vivo Genome Editing
